Organism: Danio rerio
Source: Gene Ontology annotations
Aspect: molecular function
Evidence codes: IBA biological aspect of ancestor; IEA electronic annotation

Genes annotated directly (1):
- stbd1 (starch binding domain 1): enables, IEA

Genes annotated directly: enables, IBA (7):
ppp1r3g, ppp1r3ca, ppp1r3db, ppp1r3c2a, ppp1r3cb, ppp1r3b, ppp1r3da

GO term: glycogen binding
Binding to glycogen.
Identifier: GO:2001069
Parent terms: is a polysaccharide binding
